Transcription factor: ZKSCAN1 (zinc finger with KRAB and SCAN domains 1)
Species: Homo sapiens
Database: TransmiR v3, ChIP-seq

Level 1: binding at a predicted promoter (56):
- hsa-mir-29b-2
- hsa-mir-548at
- hsa-mir-5787
- hsa-mir-3179-4
- hsa-mir-7977
- hsa-mir-3179-1
- hsa-mir-4726
- hsa-mir-12136
- hsa-mir-29c
- hsa-mir-8071-1
- hsa-mir-6835
- hsa-mir-3614
- hsa-mir-10393
- hsa-mir-5088
- hsa-mir-765
- hsa-mir-6842
- hsa-mir-6848
- hsa-mir-652
- hsa-mir-6809
- hsa-mir-6873
- hsa-mir-657
- hsa-mir-4497
- hsa-mir-4746
- hsa-mir-6806
- hsa-mir-6724-1
- hsa-mir-1237
- hsa-mir-616
- hsa-mir-3179-2
- hsa-mir-3978
- hsa-mir-6787
- hsa-mir-6834
- hsa-mir-3143
- hsa-mir-320a
- hsa-mir-6724-4
- hsa-mir-3173
- hsa-mir-1250
- hsa-mir-626
- hsa-mir-10396b
- hsa-mir-3194
- hsa-mir-320e
- hsa-mir-5194
- hsa-mir-338
- hsa-mir-5010
- hsa-mir-4734
- hsa-mir-10401
- hsa-mir-3128
- hsa-mir-6877
- hsa-mir-5581
- hsa-mir-4638
- hsa-mir-3179-3
- hsa-mir-6724-3
- hsa-mir-6729
- hsa-mir-548ax
- hsa-mir-5091
- hsa-mir-3927
- hsa-mir-3648-1

Level 2: binding at a promoter supported by high-throughput data (6):
hsa-mir-4727, hsa-mir-4485, hsa-mir-3198-2, hsa-mir-320b-2, hsa-mir-6816, hsa-mir-4666a
